# hypothalamus cell migration

Organism: Xenopus tropicalis
Source: Gene Ontology annotations
Aspect: biological process
Evidence codes: ISS sequence or structural similarity

The directed movement of a cell into the hypothalamus region of the forebrain.

Genes annotated directly (1):
- foxb1 (forkhead box B1): acts upstream of or within, ISS

Further genes annotated to more specific terms (1):
ndnf

Identifier: GO:0021855
Parent terms: is a cell migration; part of hypothalamus development
Child terms with annotated genes: hypothalamic tangential migration using cell-axon interactions (1)
